Organism: Homo sapiens
Source: Enrichr library Rare Diseases GeneRIF Gene Lists
Set type: genes associated with a disease
Resource: https://www.ncbi.nlm.nih.gov/gene/about-generif

Genes (19):
OBSL1, ANTXR1, PLOD2, WDR35, FGFR3, LRP4, TGDS, FAP, SNX14, EOGT, STK32B, ROR2, MMP2, EVC2, CCDC8, CHSY1, CUL7, EVC, LINC01587

Set: Temtamy syndrome
